Curated Gene Ontology annotations of one organism
Evidence codes: ISS sequence or structural similarity

cytoplasm (cellular component, GO:0005737)
- KRT8 (Keratin, type II cytoskeletal 8): located in, ISS

keratin filament (cellular component, GO:0045095)
- KRT8: located in, ISS

mitochondrial inner membrane (cellular component, GO:0005743)
- MT-ND4L (NADH-ubiquinone oxidoreductase chain 4L): located in, ISS
- MT-CYB (Cytochrome b): located in, ISS

nuclear matrix (cellular component, GO:0016363)
- KRT8: located in, ISS

plasma membrane (cellular component, GO:0005886)
- OCLN (Occludin): located in, ISS

respiratory chain complex I (cellular component, GO:0045271)
- MT-ND4L: part of, ISS

NADH dehydrogenase (ubiquinone) activity (molecular function, GO:0008137)
- MT-ND4L: enables, ISS

structural constituent of muscle (molecular function, GO:0008307)
- KRT19 (Keratin, type I cytoskeletal 19): enables, ISS

epithelium development (biological process, GO:0060429)
- KRT8: involved in, ISS

intermediate filament organization (biological process, GO:0045109)
- KRT8: involved in, ISS

negative regulation of hepatocyte apoptotic process (biological process, GO:1903944)
- KRT8: involved in, ISS

Organism: Potorous tridactylus
